Relations of Homo sapiens OR6S1 in curated interaction databases, through Pathway Commons

OR6S1 interacts with MYCN (BioGRID) [PMID 35013218].